# RNA polymerase II CTD heptapeptide repeat kinase activity

Organism: Aspergillus nidulans FGSC A4
Source: Gene Ontology annotations
Aspect: molecular function
Evidence codes: IBA biological aspect of ancestor; IEA electronic annotation

Catalysis of the reaction: ATP + RNA polymerase II large subunit CTD heptapeptide repeat (consensus YSPTSPS) = ADP + H+ + phosphorylated RNA polymerase II.

Genes annotated directly (4):
- ANIA_08190 (protein stk47): enables, IBA
- kin28 (TFIIH complex serine/threonine-protein kinase subunit KIN28): enables, IBA; IEA
- ptkA: enables, IBA; IEA
- ssn3 (cyclin-dependent serine/threonine protein kinase SSN3): enables, IEA

Identifier: GO:0008353
Synonyms: RNA polymerase II carboxy-terminal domain kinase activity
Parent terms: is a protein serine/threonine kinase activity; is a RNA polymerase II CTD heptapeptide repeat modifying activity
Child terms with annotated genes: RNA polymerase II CTD heptapeptide repeat S5 kinase activity (1)
